Gene list: dual
Species: Homo sapiens
Database: Harmonizome dataset GeneRIF Biological Term Annotations
Set type: biological term
Association: gene-biological term associations from literature-supported statements describing functions of genes
Measurement: association by literature curation

Genes (569):
INSR, ANOS1, NCF4, CDK9, SERPINC1, PINK1, IL2RA, NOS2, MIR143, HMBS, MEF2D, HRAS, HIF1A, NFATC2, DUSP22, BCR, PDGFRA, ITGB3, MMP9, CYP21A2, MCL1, GGA3, PLA2G2A, CDX2, FBLN5,
SERPINB4, UGT1A6, GJB2, RELA, PHB1, LRTOMT, CCL26, MIR34A, IL4, ATR, CBL, LRP1, TBX2, NOS3, BIRC5, IGF1, XAF1, GHRL, CD1D, TLR7, JUN, AURKB, MAPK3, RARRES2, DUOX2,
CEACAM1, NPSR1, MIR145, COL2A1, TBX5, CXCR2, MCFD2, IL1B, MIR21, RPS6KA5, FPR1, EIF4EBP1, CEBPA, NQO1, IL6, SPP1, CAV1, ATG7, RNF14, TFRC, FOXO3, CX3CR1, ZNF350, CYTH1, HTR1A,
TNFSF15, RAG1, CDKN2AIP, DUSP3, PDX1, CHRM2, KMT2A, YY1, GFER, BDKRB2, CRIPTO, PTTG1, ARHGAP15, ACE, PIAS3, LCN2, PRKG1, H2AX, HSD17B1, TPCN2, CHRM3, CD44, DUOX1, TAL1, TLR9,
CFTR, SERPINB1, NSF, ABCB1, SERPINH1, CYP2C9, PRKCD, APLN, PDCD1, MAPK14, EZH2, SLFN5, CC2D1B, MIR152, MAPK8, E2F1, DISC1, BCL2L11, SARM1, DUSP6, TYMP, SCTR, SLC35C1, YWHAQ, GSTM1,
CLOCK, STAT3, NFYC, CTSL, GGA2, MIR17, MDM2, CCL28, MAP2K1, PF4, IRF7, SLC9A1, PLXNB1, REN, PARP1, PIK3CA, YWHAB, TRPM1, SPINK1, RELB, SLC30A8, RIPK2, TRIM28, UGT1A1, IHH,
AGT, BAK1, IGF1R, NDUFAB1, COL1A2, GNA11, MMP1, PLG, ATG5, PLK1, PI3, HLA-DRB1, ABCC1, ESR1, EP400, CTSB, MYD88, FBXL2, SLC27A2, JAK2, HSD11B1, NFS1, FKBP8, ANXA2, MYCN,
MAP9, TLR3, IRF1, PTP4A3, BID, BAG3, CTNNB1, FLT4, S100A8, EGFR, MS4A1, CFL1, NPY, JUNB, DUSP4, SND1, GGA1, NLRP6, MYBBP1A, MRE11, TNFSF10, PTK2, APOH, TAOK1, F2R,
P2RY10, RHOB, UXT, NRP1, PDGFB, FOXA1, CD163, BLM, PKM, IL1A, GSK3B, LBP, APOA1, F7, DHX36, EPHA2, TAB1, IRF5, AQP10, KIT, IFNL3, INHBA, MAVS, SMAD7, GPHB5,
UROD, SGF29, CDKN1B, CILK1, MERTK, ADRA2A, ELAC2, NR1I2, NFKBIA, SPARC, LEP, UBR5, SIRT1, BTG2, CD38, CNR2, SSH1, BMI1, FHL1, MSRA, TNNT2, CDK7, PTH, IL3, IRF3,
PYCARD, MPO, OGG1, SRY, TLR4, RBM4, VTRNA2-1, KAZN, DUSP15, CBS, ROCK1, CTH, ITGA2B, MAPT, DAAM1, XIAP, IL6R, LIMK1, SNCA, RANBP2, PLTP, BCL2L1, CX3CL1, CDH1, TWIST2,
MIF, TRO, EFEMP1, NUCB1, DNM2, SOX9, CBFA2T3, MDC1, TINF2, FGFR2, WRN, IER3, RAB32, AQP9, GJA1, IQGAP1, SHH, SOST, LAT, CGA, NPM1, CD274, SUFU, NR1D1, GNA13,
FRS2, GMCL1, KRAS, PRKCA, WNK1, LCK, LGALS1, NFKB1, ERBB2, ANGPT1, SGPL1, TBX3, CA2, TIA1, PDPN, FAAP24, RDH10, ENPP2, LMAN1, MAP2K2, TICRR, APOBEC3G, DUOXA2, PPP5C, CDKN2A,
PAX5, TNF, FRMD5, CDK1, SKP2, PDE3B, BMPR2, TRPC3, TP73, CALCA, CYP2C19, PROM1, KDM1A, ACTC1, MEF2A, PSEN1, GCLC, KLC4, KCNQ1, PPARG, CXCL12, DLX5, VDR, FOXP3, CENPI,
NOD2, CCS, VTI1B, URM1, SDCBP, LYVE1, GLUD1, RELN, HNRNPU, PNPLA3, F2, LGALS3, GPHA2, DEFB4A, FGFR3, C9orf72, ARIH2, FCGR3A, IFNG, NELFE, AUP1, CCNA2, TYROBP, CDC42, STRA13,
TLX1, MYC, FGF2, BMP2, ADRB2, IL12B, CSF2, EP300, AKT1, PTEN, MITF, PIM3, STAT1, SFPQ, MDM4, HPSE, S100A9, CTSA, PLAUR, SSBP1, LPCAT2, FBXO32, CTSD, IL15, RAPGEF1,
RGCC, PRNP, PML, MAPK1, NCOA2, DEFB103B, MKI67, TGFB1, COL1A1, BPI, DYRK3, CYBB, GRPR, ROCK2, BRAF, PRAME, TNFSF11, BCL2A1, NME4, FADS1, NOTCH1, MAP3K5, FLNA, ITGB5, PON1,
CPEB1, SPINT1, HCAR2, FGFR1, TEK, TPPP, MMP2, NPHS1, FXN, ABL1, BECN1, FN1, SLC4A1, CDKN1A, DNAJB11, IL10, SPRY2, HSPA8, KLK14, S100A11, KMT5A, TP53, IL27, BNIP3, CASP9,
DGAT1, TFAP2A, CP, DNMT3L, CD207, AGO2, SELP, IKBKE, RNF2, ULK3, MYO7A, PAX3, PTK2B, PTGDR2, RARB, VEGFC, MGMT, FGFBP1, SOX6, ETS1, CXCR1, C5AR1, MIR26A1, LCP2, NFE2L2,
TP63, DUSP23, TRPC6, HSP90AA1, ST14, TNK1, PMEL, FLT3, IL33, ABCG2, ASCL1, MRTFA, NCOA3, WARS2, MUC16, CXCR4, FLT1, INS, ZBTB7A, PXN, NDEL1, LHX2, F2RL1, HSPA5, ICAM1,
VEGFA, E2F4, MET, TNFSF12, KAT5, NR1H4, ALK, CREB1, TPO, F2RL3, RGS3, SLC17A5, BCHE, CXCL8, MAN2C1, JAG1, FES, MTOR, SEPTIN4, NCSTN, HMGB1, PDGFRB, PPARA, BSG, ALOX15,
IL2, CSNK1E, MFAP2, CASP3, CDC25A, OCRL, GSTP1, TOP3A, SQSTM1, TOLLIP, KDR, FADS2, ROR2, LMNA, TNFAIP6, KARS1, ME3, IRS2, SLC16A1, TLR8, CDC25C, KCNJ13, CENPS, SMAD1, IL16,
PRTN3, DUSP1, RHOA, ERG, MYO10, TERT, MIR939, KRT8, SPRY4, SH3BP1, APP, NR4A1, GSTT1, RASAL1, DCHS2, CCN5, IRF4, GEN1, ITGB2
